Transcription factor: ETV3 (ETS variant transcription factor 3)
Species: Homo sapiens
Database: ChEA3 tissue library, adipose
Content: genes co-expressed with the factor in samples of this tissue

Co-expressed genes (300):
LIMCH1, DPP8, CDS2, ITGA1, PPM1A, ARHGEF6, RNF180, OGA, RAB30, PTPN11, DDR2, LPGAT1, SETD7, DNAAF9, ITSN2, CNOT6L, ADAM22, ABCA5, KMT5B, ABLIM1, KLF11, TCF4, SORBS1, DLG1, MTMR12,
EXOC6B, BCL2, EPB41L2, KDM7A, CPED1, DENND11, PPP1R9A, AC013461.1, ZNF736, MTURN, TAB2, NR1D2, CSDE1, PIK3CB, FOXJ3, EFCAB14, CERT1, FREM1, WWP1, ZNF704, DSC2, ALG10B, YPEL2, RMND5A, KLF3,
DDHD2, PALMD, COBLL1, PCMTD1, AGO4, RNF38, TACC1, AGFG1, SNX1, PDZD2, ENPP4, PREX2, CEP68, CEP126, MAP3K2, TNRC6A, ZNF326, MYO6, SMARCA2, DNM3, PAFAH1B1, SMAD4, PPP1R21, EPAS1, LRCH1,
LUC7L2, PPP4R3B, SCAF11, FMNL2, KAT2B, RAPGEF4, ATXN1L, PCF11, RNF150, POLI, SPTLC2, HECW2, CD46, ZNF33A, RIPK1, CNTNAP3, DYNC1LI2, MARK1, REV1, PTPRB, CALM1, TBC1D9, RNF19A, ZNF655, ARHGAP29,
RBBP6, LRRC8C, MBTD1, SH3D19, PICALM, RAPGEF5, SESTD1, NTRK2, KLHL24, FAM107B, MBNL2, ANGEL2, NR2C2, KLHL3, CCDC170, MFSD6, SLAIN2, BNIP2, SERINC1, SLC35A3, SKAP2, KLF8, PIKFYVE, BMPR2, VLDLR,
ZDHHC21, ZNF24, ERAP1, ZNF662, ZNF441, CHRDL1, KLHDC10, NAB1, KIF16B, GPR155, GHR, TGOLN2, SYNJ1, TMTC1, TRAPPC6B, CCNT2, QKI, ZMYND11, KDM3B, BICRAL, AC006978.6, SIK2, GNS, ZNF621, RP11-597D13.7,
KLF10, SV2B, SENP6, TEK, USP4, ITIH5, ZMAT1, SASH1, EOGT, RCOR3, RBM26, CYRIA, ZNF224, USP12, SGK3, SH3GLB1, CNTNAP3B, ARPIN, SPAG9, SHE, COL25A1, FIGN, TBC1D15, CCDC50, ZBTB44,
CD2AP, ZDHHC17, STARD9, STX7, ARHGAP21, CDV3, CRY2, YTHDC2, MYSM1, CCDC186, PPM1L, RASSF3, TENM1, FBXO11, NSD3, AKAP11, FBXW7, EIF4E3, H2AZ2, ARPP19, RASGRF2, RFX3, F8, STAT5B, YAP1,
GLCCI1, PHF10, ACBD5, LVRN, EPS15, ST8SIA4, NMT2, ANKRD40, FNIP2, MGAT4A, ASPH, MBNL1, DDX6, PKN2, RGS22, RABL3, ATG14, ARID4A, YTHDC1, PTBP2, PUM2, ELK4, DSG2, N4BP2L2, CEP57,
MASP2, ADGRF5, GOLGA4, RNPC3, TANC1, PDE6C, RIMKLB, RELCH, MARF1, TNKS2, YWHAG, CTNND1, MTF2, ESYT2, PHLDB2, GPBP1L1, APBB2, PTPN21, DDX17, ITSN1, TARBP1, MAP4K3, FHIP2A, UNC5C, VKORC1L1,
EEA1, GUCY1A1, PRKCH, CCDC82, AFDN, PTPRM, PECAM1, NKTR, DICER1, CD93, TSHZ2, ABCA10, MECOM, PALM2AKAP2, KLHL5, DOCK4, ZC3H11A, ARHGEF7, DOCK8, THUMPD1, DUSP16, CEP120, GIT2, CAST, ATP8A1,
MYO5C, TENT2, MKLN1, KRIT1, RSBN1, ZNF25, RP11-835E18.4, ZKSCAN8, FBXO3, AGTPBP1, RP11-313J2.1, FLI1, PLEKHH2, IGIP, KIF13A, OXR1, SP1, MON2, CTPS2, XRN1, FLT1, AFTPH, ULK2, DACH1, DYRK1A
